Organism: Xenopus tropicalis
Source: Alliance of Genome Resources disease annotations
Evidence codes: IEA electronic annotation

Associated genes (1):
- cth (cystathionine gamma-lyase): implicated via orthology, IEA based on CTH (Hsa), Cth (Mmu), cthl (Dre)

Disease: cystathioninuria
An amino acid metabolic disorder that is characterized by elevated plasma and urinary cystathionine levels that has material basis in autosomal recessive inheritance of homozygous or compound heterozygous mutation in the gene encoding cystathionine gamma-lyase (CTH) on chromosome 1p31.
Identifier: DOID:0090142
Synonyms: cystathionase deficiency; cystathione gamma-lyase deficiency syndrome; gamma-cystathionase deficiency
Parent terms: is a autosomal recessive disease; is a amino acid metabolic disorder; is a hyperhomocysteinemia
